Organism: Homo sapiens
Source: ChIP-Atlas target genes
Method: ChIP-seq peaks within 1 kb of the transcription start site, averaged over public experiments; at most 1,000 genes are listed

Genes ranked by mean peak score (2):
RPS29, GSTA4

Factor: NAT10 (N-acetyltransferase 10)
